Organism: Homo sapiens
Source: Enrichr library Enrichr Users Contributed Lists 2020
Set type: gene lists contributed by users
Resource: https://maayanlab.cloud/Enrichr

Genes (47):
ACSM3 APOF ASPM BBOX1 CAP2 CD209 CD5L CDKN3 CLEC1B CRHBP CXCL12 CXCL14 CYP1A2 CYP26A1 CYP2B6 CYP39A1 DNASE1L3 DTL ESR1 FCN1 FCN2 GHR GLS2 GLYAT GPC3
HAMP HAO2 IGFBP3 IL1RAP KCNN2 KMO LCAT MT1X MT2A NAT1 NAT2 PRC1 RACGAP1 RRM2 SLC22A1 SLCO1B1 SLCO1B3 SLCO1B7 SRD5A2 SRPX TOP2A ZG16

Set: human liver DEGs
